Organism: Aspergillus nidulans FGSC A4
Source: Gene Ontology annotations
Aspect: biological process
Evidence codes: IBA biological aspect of ancestor; IEA electronic annotation

Genes annotated directly (4):
- ANIA_06304 (Sin1 family protein): involved in, IBA
- tor (phosphatidylinositol kinase-related protein kinase torA): involved in, IBA
- ANIA_10853 (uncharacterized protein): involved in, IBA
- ANIA_10756: involved in, IBA; IEA

GO term: TORC2 signaling
A series of intracellular molecular signals mediated by TORC2; TOR (rapamycin-insensitive companion of TOR) in complex with at least Rictor (regulatory-associated protein of TOR), or orthologs of, and other signaling components.
Identifier: GO:0038203
Synonyms: TORC2 signal transduction
Parent terms: is a TOR signaling
